Compound: monobenzone
Species: Homo sapiens
Database: DrugCentral

Targets (4):
- SLC6A2 (solute carrier family 6 member 2): pKi 5.414; transporter
- PTGS1 (prostaglandin-endoperoxide synthase 1): pIC50 5.992; enzyme
- PTGS2 (prostaglandin-endoperoxide synthase 2): pIC50 5.429; enzyme
- TYR (tyrosinase): inhibitor; mechanism of action; enzyme
